Organism: Danio rerio
Source: FishEnrichr
Each entry lists genes linked to the term through PubMed papers that mention both.

## neurohypophysis development (GO:0021985)
Genes: sim1a, otpb, avp, fgf10a, pitx3, smtlb, shha, fgf3

## neuromast development (GO:0048884)
Genes: dre-mir-183, itga8, kremen1, emx2, cxcl12a, pcdh15a, snai1b

## neuromuscular junction development (GO:0007528)
Genes: 192346, smn1, snap25a, musk, mecp2

## neuromuscular process (GO:0050905)
Genes: wnt4, wnt11, musk, gne, pik3c2b, dmd

## neuromuscular synaptic transmission (GO:0007274)
Genes: 192346, snap25a, rapsn, cacna1aa, cacna1ab

## neuron cell-cell adhesion (GO:0007158)
Genes: 192346, si:busm1-180o5.1, pcdh19, crb2b, crb2a, cdh2

## neuron cellular homeostasis (GO:0070050)
Genes: gli, slc1a2b, tnpo2a, pth4

## neuron maturation (GO:0042551)
Genes: neurod1, kidins220b, synj1, gnrh3, hcrt, tpcn2

## neuron projection regeneration (GO:0031102)
Genes: ngb, pax6a, cnp, rtn4r, rtn4a, dcc, rtn4b, gdnfa

## neuronal stem cell division (GO:0036445)
Genes: kif11, cdh2, notch1a, msi2b, anln

## neuropeptide signaling pathway (GO:0007218)
Genes: npvf, pth4, npy, mt, nmu, kcnk10a

## neutral amino acid transport (GO:0015804)
Genes: slc43a1a, fscn2b, nr1h3, smyd1b, slc24a5

## neutrophil activation (GO:0042119)
Genes: cxcl8a, dre-mir-722, gnb1a, rac2, nr4a2b, lyn, nr4a3

## neutrophil chemotaxis (GO:0030593)
Genes: dre-mir-722, gnb1a, rac2, cxcl18b, cxcr2

## neutrophil homeostasis (GO:0001780)
Genes: mecp2, tnfa, rac2, nr4a2b, nr4a3

## norepinephrine biosynthetic process (GO:0042421)
Genes: th, chrm2a, rac2, slc18a2, th2

## norepinephrine metabolic process (GO:0042415)
Genes: th, chrm2a, rac2, slc18a2, th2

## notochord formation (GO:0014028)
Genes: pou5f3, brd2a, cavin1b, yap1, wwtr1

## nuclear-transcribed mRNA catabolic process, nonsense-mediated decay (GO:0000184)
Genes: grnb, eftud2, pnrc2, dhx34, nbas

## nucleoside phosphate metabolic process (GO:0006753)
Genes: prps1a, cad, nme2b.2, myog, gapdh, mstnb

## nucleoside triphosphate biosynthetic process (GO:0009142)
Genes: entpd3, prps1a, nme2b.2, myog, gapdh, entpd1, mstnb

## nucleoside triphosphate catabolic process (GO:0009143)
Genes: entpd3, prps1a, nme2b.2, myog, gapdh, entpd1, mstnb

## nucleosome mobilization (GO:0042766)
Genes: h2af1al, hoxb1a, hoxb1b, smad2, bptf, tgfb2, chd5

## nucleotide biosynthetic process (GO:0009165)
Genes: cxcl12a, wwtr1, fgf4, tpcn2, snai1b

## nucleus localization (GO:0051647)
Genes: 192346, gata5, mkks, smarcc1a, net1, rpl22, yap1, rpl22l1

## odontogenesis (GO:0042476)
Genes: ctnnb1, shha, cdh2, jupa, bmp4, bmp2b, atp2b1a, sp7

## oligodendrocyte apoptotic process (GO:0097252)
Genes: sema4d, kif11, nf1a, leo1, elocb, nf1b, notch3, bbc3

## oligosaccharide biosynthetic process (GO:0009312)
Genes: trappc11, pmm2, aqp3a, pomk, mpi, scube1

## oligosaccharide catabolic process (GO:0009313)
Genes: trappc11, pmm2, aqp3a, pomk, mpi, scube1

## oligosaccharide metabolic process (GO:0009311)
Genes: trappc11, pmm2, aqp3a, pomk, mpi, scube1

## oocyte differentiation (GO:0009994)
Genes: ar, npr2, buc, macf1a, gper1

## oocyte maturation (GO:0001556)
Genes: ar, npr2, mapk1, mapk3, gper1

## oogenesis (GO:0048477)
Genes: ar, npr2, buc, macf1a, gper1, cers2b, gsdf, kdm2aa

## opioid receptor signaling pathway (GO:0038003)
Genes: dre-mir-132-1, dre-mir-132-2, dre-mir-212, 100885852, oprm1

## opsin transport (GO:0036372)
Genes: gnat2, rho, ift88, ift122, arl6, kif3a, cc2d2a, rab8a

## optic nerve development (GO:0021554)
Genes: klf6a, sox11a, sox11b, six3a, tbcd, klf7a

## optic nerve formation (GO:0021634)
Genes: klf6a, sox11a, sox11b, tbcd, klf7a, rtn4b, spred2b

## organelle organization (GO:0006996)
Genes: ar, galnt3, smyd1a, myo1b, myo1cb, myo18aa, cc2d2a, rab8a

## ossification involved in bone maturation (GO:0043931)
Genes: gpc4, wnt5b, wls, fam20b, xylt1, wnt9a

## osteoblast proliferation (GO:0033687)
Genes: panx3, gpc4, wnt5b, shha, wls, ihha, wnt9a


Collection: GO Biological Process GeneRIF
